# positive regulation of apoptotic process

Organism: Canis lupus familiaris
Source: Gene Ontology annotations
Aspect: biological process
Evidence codes: IBA biological aspect of ancestor; IDA direct assay; IEA electronic annotation; ISA sequence alignment; ISS sequence or structural similarity

Any process that activates or increases the frequency, rate or extent of cell death by apoptotic process.

Genes annotated directly (6):
- CASP3 (caspase 3): involved in, IDA PMID:21716255; IEA
- CLU (clusterin): involved in, IEA; ISS
- CTNNB1 (catenin beta 1): involved in, IEA; ISS
- KCNMA1 (potassium calcium-activated channel subfamily M alpha 1): involved in, IEA; ISA PMID:8973172
- TNF (tumor necrosis factor): involved in, ISS; IEA
- TP53 (tumor protein p53): involved in, ISS

Genes annotated directly: involved in, IEA (98):
A0A8I3MAL8, A0A8I3PVH6, A0A8I3QT53, A0A8I3RYJ4, ABL1, ADAMTSL4, AHCYL1, AIFM1, ANKRD1, APAF1, APBB1, ATF6, ATM, BAK1, BAX, BBC3, BCL10, BID, CASP9, CCAR2, CLIP3, CRADD, CSRNP3, CTNNBL1, DAB2IP,
DAPK1, DCUN1D3, DDX20, DIABLO, DNAJA1, E2F1, ECT2, EEF1E1, EMILIN2, F2R, FADD, FAM162A, FOXA1, FOXO1, FOXO3, GPLD1, GZMA, HMGB1, HOXA5, HTRA2, HTT, IGFBP3, IL6, IP6K2, JMY,
MAP3K11, MAP3K20, MAP3K5, MCL1, MCU, MELK, MLLT11, MTCH1, MYLK3, NCOA1, NET1, NEURL1, NGFR, OMA1, PAWR, PHLDA2, PIP5KL1, PLEKHN1, PMAIP1, PPID, PRR7, PXT1, PYCARD, QRICH1, RBM5,
RHOB, RIPK1, RIPK2, RRP1B, SFRP1, SFRP2, SFRP4, SMPD1, SOX4, SPDEF, STK17A, STK17B, STK4, STPG1, TCTN3, TFAP4, TMC8, TNFRSF12A, TNFRSF8, TSC22D1, UBE2Z, UTP11, ZNF622

Genes annotated directly: involved in, IBA; IEA (19):
- DAPK2 (death associated protein kinase 2)
- A0A8I3NLJ4
- TFPT (TCF3 fusion partner)
- SPHK2 (sphingosine kinase 2)
- LOC100688321 (tumor necrosis factor receptor superfamily member 26-like)
- DAPK3 (death associated protein kinase 3)
- TGM2 (transglutaminase 2)
- HTRA1 (HtrA serine peptidase 1)
- DUSP6 (dual specificity phosphatase 6)
- SAV1 (salvador family WW domain containing protein 1)
- MAP3K10 (mitogen-activated protein kinase kinase kinase 10)
- AIFM2 (AIF family member 2)
- MTCH2 (mitochondrial carrier 2)
- BMF (Bcl2 modifying factor)
- HTRA4 (HtrA serine peptidase 4)
- LATS1 (large tumor suppressor kinase 1)
- LATS2 (large tumor suppressor kinase 2)
- CASP2 (caspase 2)
- BOK (BCL2 family apoptosis regulator BOK)

Genes annotated directly: involved in, IEA; IBA (5):
- BNIP3 (BCL2 interacting protein 3)
- A0A8I3MZ70
- PHLDA3 (pleckstrin homology like domain family A member 3)
- BNIP3L (BCL2 interacting protein 3 like)
- A0A8I3MHY8

Genes annotated directly: involved in, IBA (8):
BCL2, BCL2A1, BCL2L11, BCL2L2, BIK, CASP12, CASP4, STK3

Further genes annotated to more specific terms (93):
A0A8I3PR71, A0A8I3PZL8, ADRB1, ADRB2, AGT, AGTR2, ANXA1, ATF3, ATF4, BCAP31, BCL2L14, BCLAF1, BTG1, CASP10, CASP14, CASP6, CASP7, CASP8, CAV1, CD40LG, CYLD, DDIT3, DEDD2, DLC1, E2F3,
ECSCR, FAP, FASLG, FBXW7, G0S2, GSDME, GSK3A, GSK3B, IFNG, IL10, IL12A, IL12B, ING5, INHBA, ITGA4, LCK, LOC485601, LTA, LTBR, MFN2, MSX1, MYBBP1A, NACC2, NCK1, NCK2,
NDUFA13, NHERF1, NKX3-1, NOTCH1, NUPR1, PDCD1, PDCD4, PERP, PIK3CB, PIK3CD, PLA2G1B, PLA2R1, PLCG1, PLEKHF1, PML, PPP2R1B, PRELID1, PRKCI, PRNP, PTRH2, RAPGEF2, RGCC, RNF183, RPS3, SIK1,
SOD2, SP1, TFAP2B, TGFB1, TGFB2, THBS1, TLE5, TLR4, TNFRSF1B, TNFSF10, TNFSF14, TP53BP1, TP53BP2, TP63, TPD52L1, TRAF2, TRAF7, WNT5A

Identifier: GO:0043065
Synonyms: up regulation of apoptosis; up-regulation of apoptosis; upregulation of apoptosis
Parent terms: is a regulation of apoptotic process; is a positive regulation of programmed cell death
Regulates: positively regulates apoptotic process
Child terms with annotated genes: positive regulation of muscle cell apoptotic process (9); positive regulation of myeloid cell apoptotic process (3); positive regulation of neuron apoptotic process (20); positive regulation of execution phase of apoptosis (8); positive regulation of epithelial cell apoptotic process (3); positive regulation of apoptotic process involved in development (2); positive regulation of leukocyte apoptotic process (9); positive regulation of anoikis (4); positive regulation of fibroblast apoptotic process (4); positive regulation of endothelial cell apoptotic process (11); positive regulation of apoptotic signaling pathway (59)
